CIR1 (Homo sapiens): relations recorded in MSigDB transcription factor motif sets

CIR1 has its expression controlled by FOXC1; FOXF2; FOXO1; FOXO3; FOXO4.